simian
Homo sapiens, Harmonizome dataset GeneRIF Biological Term Annotations

Set type: biological term
Association: gene-biological term associations from literature-supported statements describing functions of genes
Measurement: association by literature curation

Genes (28):
- APP (amyloid beta precursor protein)
- TAF4 (TATA-box binding protein associated factor 4)
- IRS1 (insulin receptor substrate 1)
- DDB1 (damage specific DNA binding protein 1)
- BST2 (bone marrow stromal cell antigen 2)
- NFAM1 (NFAT activating protein with ITAM motif 1)
- CD4 (CD4 molecule)
- IL2 (interleukin 2)
- TACC2 (transforming acidic coiled-coil containing protein 2)
- PAPPA (pappalysin 1)
- CCR5 (C-C motif chemokine receptor 5)
- STAT2 (signal transducer and activator of transcription 2)
- CREBBP (CREB binding lysine acetyltransferase)
- C3 (complement C3)
- APOBEC3G (apolipoprotein B mRNA editing enzyme catalytic subunit 3G)
- TERT (telomerase reverse transcriptase)
- CD46 (CD46 molecule)
- TLR3 (toll like receptor 3)
- CXCR4 (C-X-C motif chemokine receptor 4)
- STAT3 (signal transducer and activator of transcription 3)
- TP53 (tumor protein p53)
- NFAT5 (nuclear factor of activated T cells 5)
- RIGI (RNA sensor RIG-I)
- CDC73 (cell division cycle 73)
- CD1E (CD1e molecule)
- CBFB (core-binding factor subunit beta)
- ABCE1 (ATP binding cassette subfamily E member 1)
- CD163 (CD163 molecule)
